Organism: Homo sapiens
Source: Harmonizome dataset DISEASES Text-mining Gene-Disease Association Evidence Scores
Set type: disease
Association: gene-disease associations from automated text-mining of biomedical literature
Measurement: association by text-mining

Genes (45):
- CTXN2 (cortexin 2)
- PDE6A (phosphodiesterase 6A)
- PDE6B (phosphodiesterase 6B)
- PDE6G (phosphodiesterase 6G)
- CAPN5 (calpain 5)
- VEGFA (vascular endothelial growth factor A)
- CD4 (CD4 molecule)
- MRAP (melanocortin 2 receptor accessory protein)
- AURKAIP1 (aurora kinase A interacting protein 1)
- FBXO7 (F-box protein 7)
- PTPRJ (protein tyrosine phosphatase receptor type J)
- MFRP (membrane frizzled-related protein)
- PEX19 (peroxisomal biogenesis factor 19)
- NADK (NAD kinase)
- ACE (angiotensin I converting enzyme)
- ADCY8 (adenylate cyclase 8)
- GPNMB (glycoprotein nmb)
- BLOC1S6 (biogenesis of lysosomal organelles complex 1 subunit 6)
- CA4 (carbonic anhydrase 4)
- RNGTT (RNA guanylyltransferase and 5'-phosphatase)
- NR2E3 (nuclear receptor subfamily 2 group E member 3)
- PBK (PDZ binding kinase)
- CYP4V2 (cytochrome P450 family 4 subfamily V member 2)
- TNFRSF1B (TNF receptor superfamily member 1B)
- IMPDH1 (inosine monophosphate dehydrogenase 1)
- SLC3A1 (solute carrier family 3 member 1)
- SSTR1 (somatostatin receptor 1)
- HLA-C (major histocompatibility complex, class I, C)
- ALB (albumin)
- GART (phosphoribosylglycinamide formyltransferase, phosphoribosylglycinamide synthetase, phosphoribosylaminoimidazole synthetase)
- SST (somatostatin)
- IVD (isovaleryl-CoA dehydrogenase)
- SLC17A5 (solute carrier family 17 member 5)
- LYZ (lysozyme)
- BEST1 (bestrophin 1)
- NDUFA5 (NADH:ubiquinone oxidoreductase subunit A5)
- SSTR2 (somatostatin receptor 2)
- IFNA2 (interferon alpha 2)
- ASPSCR1 (ASPSCR1 tether for SLC2A4, UBX domain containing)
- CXCL10 (C-X-C motif chemokine ligand 10)
- TNF (tumor necrosis factor)
- WRN (WRN RecQ like helicase)
- CYGB (cytoglobin)
- CCL4 (C-C motif chemokine ligand 4)
- ERAS (ES cell expressed Ras)

Gene list: cystoid macular edema
OMIM mapping confirmed by DO. [SN]. (Human Disease Ontology, DOID_4447)
